protein kinase A regulatory subunit binding
Danio rerio, Gene Ontology annotations

Binding to one or both of the regulatory subunits of protein kinase A.

Identifier: GO:0034237
Synonyms: PKA regulatory subunit binding
Parent terms: is a protein kinase A binding
Aspect: molecular function
Evidence codes: IBA biological aspect of ancestor; IDA direct assay; IEA electronic annotation

Genes annotated directly (2):
- prrc1 (proline-rich coiled-coil 1): enables, IDA PMID:20018846; IBA
- akap19 (A-kinase anchoring protein 19): enables, IEA

Genes annotated directly: enables, IBA (5):
- wasf3a (WASP family member 3a)
- zgc:109889 (zgc:109889)
- akap14 (A-kinase anchoring protein 14)
- si:ch73-362m14.4 (si:ch73-362m14.4)
- wasf2 (WASP family member 2)
